Organism: Rattus norvegicus
Source: Rat Genome Database disease ontology annotations
Evidence codes: ISO sequence orthology; ISS sequence or structural similarity

Genes annotated directly (1):
- Gata4 (GATA binding protein 4): ISO from CTD; ISO from OMIM; ISO from ClinVar PMID:12845333; 1 more

Disease: atrial heart septal defect 2
An atrial heart septal defect type 2 that has material basis in heterozygous mutation in the GATA4 gene on chromosome 8p23.
Identifier: DOID:0110107
Synonyms: ASD2; Atrial Septal Defect 2
Parent terms: is a autosomal dominant disease; is a atrial heart septal defect
